root quiescent center
Homo sapiens, Harmonizome dataset TISSUES Text-mining Tissue Protein Expression Evidence Scores

The region in the apical meristem of a root where little or no cell division occurs. The cells in the quiescent centre are capable of assuming meristematic activity if the initials in the meristem are damaged, and thus act as a reservoir of potential initials, protected from damage by their relative inactivity. The quiescent centre may also be a site of auxin synthesis. (BRENDA Tissue and Enzyme Source Ontology, BTO_0005385)

Set type: tissue
Association: protein-tissue associations from automated text-mining of biomedical literature
Measurement: association by text-mining

Genes (15):
GMDS, FPGS, ARF5, IRX2-DT, DDB1, ASL, SCP2, TFAP2A, FBXL20, CDK1, MNX1, LAP3, EDNRA, GUSB, CDKN2A
